Organism: Mus musculus
Source: Gene Ontology annotations
Aspect: biological process
Evidence codes: IEA electronic annotation; IMP mutant phenotype; ISO sequence orthology

Genes annotated directly (4):
- Ptges2 (prostaglandin E synthase 2): involved in, IEA
- Tbxas1 (thromboxane A synthase 1, platelet): involved in, IMP PMID:24009185
- Ptgs2 (prostaglandin-endoperoxide synthase 2): involved in, IMP PMID:23337807; ISO PMID:24009185
- Ptgs1 (prostaglandin-endoperoxide synthase 1): involved in, IMP PMID:14718360; IMP PMID:18378794; IMP PMID:25030064; ISO PMID:24009185

Further genes annotated to more specific terms (18):
Cd74, Cthrc1, Daglb, Hpgds, Mif, Pla2g10, Pla2g4a, Pla2g4f, Pnpla8, Prxl2b, Ptgds, Ptges, Ptges3, Ptges3l, Ptgis, Sco1, Sigmar1, Sphk1

GO term: prostanoid biosynthetic process
The chemical reactions and pathways resulting in the formation of prostanoids, any compound based on or derived from the prostanoate structure.
Identifier: GO:0046457
Synonyms: prostanoid anabolism; prostanoid biosynthesis; prostanoid formation; prostanoid synthesis
Parent terms: is a unsaturated fatty acid biosynthetic process; is a prostanoid metabolic process; is a icosanoid biosynthetic process
Child terms with annotated genes: prostaglandin biosynthetic process (22)
